Organism: Homo sapiens
Source: miEAA, GO Annotations indirect mature

microRNAs (4):
- hsa-miR-615-3p
- hsa-miR-338-3p
- hsa-miR-148b-3p
- hsa-miR-335-5p

microRNA set: retrograde axonal protein transport (GO:0099642)
